protein-containing complex binding
Saccharomyces cerevisiae S288C, Gene Ontology annotations

Binding to a macromolecular complex.

Identifier: GO:0044877
Synonyms: protein complex binding
Parent terms: is a binding
Child terms with annotated genes: integrin binding (1); anaphase-promoting complex binding (5); nucleosome binding (30); G-protein beta/gamma-subunit complex binding (6); mismatch repair complex binding (1); AP-1 adaptor complex binding (1); mediator complex binding (3); ribonucleoprotein complex binding (145); actin filament binding (34); transcription factor TFIIH holo complex binding (1); NuA4 histone acetyltransferase complex binding (1); proteasome binding (13); dynein complex binding (2); Arp2/3 complex binding (5); mitochondrial proton-transporting ATP synthase complex binding (1); proteasome regulatory particle binding (4); MCM complex binding (3); SCF ubiquitin ligase complex binding (1); nascent polypeptide-associated complex binding (3)
Aspect: molecular function
Evidence codes: IBA biological aspect of ancestor; IDA direct assay; IEA electronic annotation; IMP mutant phenotype; IPI physical interaction

Genes annotated directly (29):
- MIF2 (Mif2p): enables, IDA (has input MIS12/MIND type complex) PMID:14581449
- SPC72 (gamma-tubulin complex subunit SPC72): enables, IDA (has input gamma-tubulin small complex) PMID:12970190; IDA (has input gamma-tubulin small complex) PMID:9670012
- LRP1 (Lrp1p): enables, IDA (has input nuclear exosome (RNase complex)) PMID:12837249; IDA (has input nuclear exosome (RNase complex)) PMID:19046973
- NUF2 (kinetochore-associated Ndc80 complex subunit NUF2): enables, IBA
- NUP170 (Nup170p): enables, IDA (has input RSC-type complex) PMID:23452847
- TOR2 (phosphatidylinositol kinase-related protein kinase TOR2): enables, IEA
- HOF1 (formin-binding protein HOF1): enables, IDA (has input mitotic septin complex) PMID:23468521
- GFD1 (Gfd1p): enables, IDA (has input GLE1; has input ComplexPortal:CPX-824) PMID:10610322
- SPC110 (Spc110p): enables, IDA (has input gamma-tubulin small complex) PMID:24842996; IMP (has input gamma-tubulin small complex) PMID:24842996; IDA (has input gamma-tubulin small complex) PMID:9384578
- SPT4 (transcription elongation factor SPT4): enables, IDA (has input transcription elongation factor complex) PMID:26945063
- PBP1 (Pbp1p): enables, IDA PMID:30982600
- MPP6 (Mpp6p): enables, IDA (has input nuclear exosome (RNase complex)) PMID:18591258; IDA (has input TRAMP complex) PMID:18591258; IDA (has input nuclear exosome (RNase complex)) PMID:19046973
- SPT5 (transcription elongation factor SPT5): enables, IDA (has input transcription elongation factor complex) PMID:26945063; IMP (has input transcription elongation factor complex) PMID:26945063
- LDO16 (Ldo16p): enables, IDA (part of lipid droplet organization; occurs in lipid droplet; has input SGD:S000218196) PMID:29187528
- COQ11 (ubiquinone biosynthesis protein COQ11): enables, IBA
- IGO2 (phosphatase regulator): enables, IDA (has input protein phosphatase type 2A complex) PMID:28100785
- DOA1 (Doa1p): enables, IMP (has input VCP-NPL4-UFD1 AAA ATPase complex) PMID:27044889
- PLN1 (Pln1p): enables, IDA (part of lipid droplet organization; has input SGD:S000218196) PMID:38981533
- TOR1 (phosphatidylinositol kinase-related protein kinase TOR1): enables, IEA
- VPS28 (ESCRT-I subunit protein VPS28): enables, IDA PMID:17215868; IPI with VPS36 (has input VPS36) PMID:17215868
- SKI7 (Ski7p): enables, IDA (has input cytoplasmic exosome (RNase complex)) PMID:11532933; IDA (has input Ski complex) PMID:11532933
- LDO45 (Ldo45p): enables, IDA (part of lipid droplet organization; occurs in lipid droplet; has input SGD:S000218196) PMID:29187528
- YPT7 (Rab family GTPase YPT7): enables, IDA (has input retromer, cargo-selective complex) PMID:22593205
- CNN1 (centromere-binding protein CNN1): enables, IDA (has input Ndc80 complex) PMID:22561345; IDA (has input Ndc80 complex) PMID:22561346
- GRH1 (Grh1p): enables, IDA (has input ComplexPortal:CPX-2523) PMID:17261844
- KAP95 (karyopherin beta): enables, IDA (has input nuclear exosome (RNase complex)) PMID:19046973
- NRS1 (Nrs1p): enables, IDA (has input SGD:S000217916) PMID:35239649; IPI with SWI4, SWI6 (has input SGD:S000217916) PMID:35239649
- SRP1 (karyopherin alpha): enables, IDA (has input nuclear exosome (RNase complex)) PMID:19046973
- UBX4 (Ubx4p): enables, IDA PMID:19359248

Further genes annotated to more specific terms (252):
AAT2, ABP1, ABP140, AIM21, AIM23, AIM7, AIP1, AKR1, AMA1, ANB1, ARC18, ARC19, ARC35, ARP10, ARP2, ARP3, ARP5, ARP6, ASC1, BLM10, BNI1, BNR1, BSP1, BUD20, CAP1,
CAP2, CBP3, CBP6, CDC20, CDH1, CHP1, CIC1, CNS1, COF1, CPR6, CRN1, CUZ1, DDI1, DEF1, DER1, DFM1, DHH1, DOM34, DOT5, DPB4, DSE1, ECM1, EFT1, EFT2, ERB1,
FUB1, FUN12, GCN1, GCN2, GCN20, GCN4, GDS1, GEP3, GPA1, GPA2, GUF1, HAB1, HBS1, HEL2, HHO1, HIR1, HIR2, HIR3, HPC2, HYP2, IOC2, IOC3, IQG1, ISW1, ISW2,
LAS17, LDB17, LOC1, LSB3, LSO2, MAM33, MBA1, MBF1, MCM3, MCM7, MDM38, MER1, MIC10, MIL1, MLP1, MLP2, MRC1, MRX15, MTG2, MYO1, MYO2, MYO4, NAM7, NAS6, NAT1,
NEW1, NHP6A, NMD3, NOP15, NOP7, NSA1, OLA1, OM14, ORC1, ORC2, OXA1, PAC1, PAN1, PCA1, PFK1, PFK2, PLP1, PLP2, POB3, PUB1, RAD23, RAD6, RAP1, REH1, REI1,
RIA1, RIX7, RKR1, RLI1, RPP1A, RPP1B, RQC2, RRF1, RRP17, RSA1, RTT106, SAC6, SCM3, SCP1, SEC61, SFH1, SHE1, SIC1, SIR2, SIR3, SIR4, SLA2, SMB1, SNF2, SNL1,
SPG5, SPT16, SPT6, SRP101, SRP102, SRP68, SRP72, SSH1, STM1, STS1, SUF16, SUF17, SUF20, SUF23, SUI1, SUI2, SUP35, SUP51, SWC3, SWI5, SWR1, TDA2, TEF1, TEF2, tH(GUG)Q,
TIF11, TIF3, TIF6, tL(UAA)Q, TMA108, TMA22, TPM1, TPM2, TSA1, TSR1, TSR2, TUP1, TWF1, TYC1, UBC1, UBC4, UBC5, UBP6, UBR1, UFD4, VPS1, VPS71, YEF3, YIH1, YLH47,
YNCA0006C, YNCB0001W, YNCB0002W, YNCB0005C, YNCB0006W, YNCB0012W, YNCD0001W, YNCD0006W, YNCD0008W, YNCD0019C, YNCD0020W, YNCE0004C, YNCE0005W, YNCE0013W, YNCE0021C, YNCF0005C, YNCF0008C, YNCG0003C, YNCG0011W, YNCG0020C, YNCG0025C, YNCG0027W, YNCG0039W, YNCG0043C, YNCG0046W,
YNCH0001W, YNCH0004C, YNCH0009C, YNCH0010C, YNCJ0017C, YNCJ0023C, YNCK0004W, YNCK0012C, YNCL0002C, YNCL0049C, YNCM0007C, YNCM0009C, YNCM0019W, YNCM0020W, YNCN0020C, YNCO0004C, YNCP0008C, YNCP0009W, YNCP0011C, YNCP0016W, YNCP0023W, YSC84, YTM1, YVH1, ZIP1,
ZPS1, ZUO1
